11823860-SuppTable3
Homo sapiens, Harmonizome dataset GeneSigDB Published Gene Signatures

Study: PMID:11823860
Link: http://genesigdb.org/genesigdb/signaturedetail.jsp?signatureId=11823860-SuppTable3
Set type: PubMedID
Association: gene-PubMedID associations by PubMedID of publication reporting gene signature
Measurement: association by data aggregation

Genes (1980):
ANXA2R, IL4I1, TMEM94, ORC6, FOXC1, THNSL2, PDHA1, KCNN4, PDXK, GPI, CORO1A, MED13L, CCL2, USP10, RPS6KB1, HEBP2, CCL19, PEX19, SYT13, KRT23, LAP3, RBMS1, CPNE2, WDR43, CDC123,
ALG6, PINK1, CRACDL, SERF2, LRRC46, COPG1, MCUB, KLHDC9, IL7R, CCR5, SCRG1, CROCC, HTRA1, IGKV3D-15, TMEM40, HEBP1, GNPTAB, RIPK4, PRIM2, RNF141, TLR2, CSPG4, COG1, EEF2, SIT1,
LIMD2, ABCC5, CDK6, TTK, CLGN, PLAAT3, HEATR1, LIMK2, TMBIM4, GSTP1, PLSCR1, KCTD9, KRT81, IFRD1, RABEP2, CLCN4, ITGBL1, TRIM2, RNASE1, MMP9, DEFB1, CMPK2, SLC27A2, CYBA, EZH2,
SUSD3, SMIM5, DEPDC1, CHIC2, PCDH8, CDH3, UBA2, EPOP, PLGRKT, BLVRA, GLIPR2, MPZL3, EOLA2, DESI2, USP35, ELP2, CCL3, CD83, MT2A, CLIC6, AARS1, MTF2, B3GNT5, TMEM45A, UNC5B,
CCNJ, SLC30A7, FOXA1, GREB1, NUDT21, MCAM, KIAA1549L, VPS13B, MINDY1, UGDH, PDCD10, GLS, EPHA2, CHAD, CCR7, MASTL, DRC4, BRD8, STXBP1, SFN, RPRM, BAIAP3, GZMB, DCAF13, CCNA2,
CDC34, KDSR, DSG3, PLIN2, STMN1, TRAK2, LPXN, ELMOD2, COL4A5, DDHD2, SLC30A5, COX7A2, EPHB2, AIF1L, APH1B, PNMA1, SLPI, SPOPL, TMEM140, TBC1D7, CHST15, CYBRD1, ROGDI, MEAK7, SWI5,
STIL, PER2, GNA15, ABAT, TRIM45, ADGRG6, KIF12, POLR2F, MRPL11, NCDN, RIMS3, CHORDC1, MPP7, SOAT1, HDGF, ABRACL, SOSTDC1, SPC25, ZBED4, TSPAN2, MORF4L2, S100A11, SUCLG2, WDR62, CP,
CDT1, SCGB1D2, EXO1, GCH1, LARGE2, NUMBL, SYNGR1, FMNL2, NABP1, RTN4R, NBR1, GSDMC, GATAD1, IFNAR2, EGR2, NUTF2, RRAGD, BLOC1S4, HCK, GALK1, SOD2, IL10RA, LRRC73, SALL2, CRYAB,
SUV39H2, MEI1, AKR1B1, KRT5, NBEA, SLX4, GABRP, LAMA5, ALCAM, PSMB10, TRIM23, NRIP1, PLA2G7, SEPTIN3, PDS5B, C12orf76, CDCA3, DHPS, MSANTD3, KIF13B, QPRT, DACH1, UCK2, ELOVL5, MRNIP,
MAP3K1, UGCG, MPDZ, KRT17, ADGRB2, NGEF, HLA-B, MCM5, NFKBIE, TDO2, H2AZ2, RAB11FIP1, DAPP1, VASH2, PLEKHA6, MIS18A, HJURP, CDCA2, HLA-DQB1, FYB1, FRZB, CD3D, SYNJ2BP, TCN2, CMPK1,
TUBB4A, CA9, TNFSF13B, KLF5, FASN, LGALS9, KIAA0232, SLC1A3, USP18, TCEAL6, TP53INP1, SRP14, ZBTB40, IFI16, DHRS2, SLC67A1, SPEF1, RNF43, ZNF777, DUSP4, RTCA, ZIC1, IGDCC3, PIK3AP1, FUS,
TGM1, HHAT, LRP2, NECTIN1, PLPP6, CTAG1B, SFXN2, RRM2, SSRP1, CYP2B6, MPI, ATOSA, ARB2A, FBP1, KCNK1, AGPAT4, KLK10, ZCCHC24, AFF1, APBB3, KLK7, ENPP5, COXFA4L2, KIF3C, MTA3,
C21orf91, SLC44A1, EGLN2, PPP1CB, HLA-DRB4, SDC4, ADTRP, TBC1D14, CD247, PNRC2, CNKSR1, MAD2L1, STARD10, TRABD2A, HCAR3, MARCO, CALU, TMEM51, MELK, SLC11A1, EML2, INPP5J, TRPS1, IGBP1, SPOP,
CEP55, CALHM6, PPP2R3B, DRAM1, CROT, TSPAN13, NUSAP1, DHCR24, C4B, SH2D2A, CRLF3, TESMIN, IL6, ADAMDEC1, GLRX2, PEX11G, ASPM, QSOX2, TTYH3, CAPG, TRPV4, RYK, TMEM63C, DNAJC15, CMAS,
HSPB8, TPX2, MPZL1, HYCC1, AADAT, FTH1, ATF3, PRTFDC1, PLD1, PTPN13, ADAM8, TRIT1, PSMA4, VEGFA, NRBF2, BNIP3, PALM, TP53BP2, AMD1, RERG, PHF19, NOVA1, RDH10, SAR1A, RAD54L,
CD44, CXCL8, NEK2, TSPAN15, VPREB3, NFE2L3, PLK2, ATP2C1, CTR9, TRAF1, GALNT3, BORCS8-MEF2B, CFB, ADCY1, PTP4A2, PKMYT1, PIM1, CSNK2B, ESR1, CD180, ATAD3A, EIF5A, RCSD1, SGO1, MREG,
DEF8, DNMT3B, RCN1, CTSF, H2AC7, CD47, RSU1, ZG16B, LIMK1, PCDH1, ENO1, QPCT, FANCL, NDRG2, PLTP, ST8SIA1, CBR3, ITGB5, NSF, RPS6KA4, BTD, ASPN, MUC1, STAC, RPS12,
IGF1R, TOM1L1, OTULIN, GRAMD2B, C4A, TUBA3D, TEAD4, CHRD, CIB2, CDH1, EFS, CCSAP, PSMB4, ARHGAP32, CLDN1, GOLGA1, CACNA1D, CLEC4A, ADIRF, COMP, ACTG2, CRYBG1, MOAP1, TXN, CKAP2,
DCPS, HAGH, UQCRQ, DBNDD2, GLIPR1, ZBTB16, CAV2, ARL3, GPR180, ADM, ROPN1, ETV7, OVOL2, SERPINA3, DNM1L, CLDN4, STK39, AMY2A, DIAPH3, ARFGAP3, HENMT1, SLC39A8, LXN, SLC35F2, PDIK1L,
TRIM59, BDP1, LCP2, MRPL24, DENND1A, DRAP1, DEGS1, TKFC, TSLIG3A, SACS, FARP2, SIGIRR, GEMIN4, SF3B5, PLAAT4, AP1AR, TUSC2, SFT2D2, ANKS6, SEC16A, NEO1, RNF145, NDRG1, CREB3L2, SELENBP1,
CCL4, HNRNPDL, MKNK2, BTF3, AURKA, RAB31, GATA3, DLGAP5, PIEZO2, ALDH1A3, CASP1, HYOU1, C1orf21, UGP2, TAP1, KLF6, CYSTM1, LAMB2, TIMP3, HSD17B4, MTPAP, SIRPG, LRP8, GSTA3, H4C2,
RIT1, RAMP1, H2AC6, SDCBP, KRT8, HSPB1, ARRDC2, MRPL15, KPNA2, IGF2, TCTN1, KDM4B, CD48, KLHL6, CSTA, PGM3, HIKESHI, RPL39L, ERBIN, ETNK2, GTPBP4, PNRC1, PLA2G4A, GCLM, SLC43A1,
NPDC1, ALYREF, OCIAD2, ATL2, GADD45G, COQ7, GMDS, EID1, MAP3K5, TMEM50B, WDR91, SOX8, JRKL, CCDC77, CHD6, CCDC106, A1BG, RIPK2, PCOLCE2, PRKX, IL20, GPRC5B, CYB5R2, SEC61G, GALNT6,
HSPA14, MAST4, CSTB, ZMYND8, SLC16A3, SLC16A6, KRT86, CALML5, BATF2, CSF2RB, NFIB, BBOX1, NELL2, APOBEC3B, XBP1, IGSF6, HRK, COL9A3, NPY1R, ECHDC1, NHSL3, KDM2B, LYAR, HMGA1, ACBD4,
PLEKHF1, RPN1, CREBBP, GOLM2, TNNT1, STARD13, DNM3, CTSS, DDX39A, SULF2, SLAMF7, CIRBP, TFDP1, FBXO3, RPP38, CTPS1, C3orf18, CTDSP1, CRTAP, ZNF385B, RETSAT, DOCK2, KLK8, MRC1, AFF3,
AFF4, TUBB3, MICAL2, ST14, CNNM4, LRRC42, PPARGC1A, DIP2C, LSR, TTC13, EPHB3, SH3BGRL, PREPL, ITGB2, ODC1, SLC43A3, FAM219B, SIAH2, PABIR2, GIT2, GPNMB, ZKSCAN1, MAN2B2, HOXB2, SELENOP,
NCF2, RNASE4, PRLR, ENAH, CCT5, HOXC6, LRP10, HHEX, HAUS8, TMBIM6, MARCKS, RETREG1, LRPAP1, GPRIN2, KARS1, CARD19, FAM20A, FCHO1, ELOVL2, PDK3, ATP8B1, ITM2C, DHRS4, ACTR3B, FBXO32,
MRPL37, CENPU, RILPL2, LYN, PARVB, INTS7, MDP1, RGL1, VRK2, TBCCD1, FASLG, HECA, ELAVL1, ICA1, SLC2A6, CENPN, ALDH6A1, MNMIP1, SINHCAF, SLC6A14, RLF, NSA2, BORCS5, CD2, PTPN1,
FTL, CD86, CXCL11, SERBP1, C1orf198, BOP1, NF2, MIDEAS, CKAP4, AIF1, KIFC1, ATP11B, SLC25A29, THEMIS2, DKC1, NHSL1, FANCA, HIF1A, ESRRA, NEK4, AHNAK, EDN2, CFAP20, SEC63, POLB,
JAML, AGR3, APPL2, POLR2L, FUT4, SHC2, RNF114, HDAC2, EPSTI1, BAG1, ACSL4, IFT43, RAB5IF, FGL2, CXXC5, ASB9, CXXC4, CRIM1, CENPW, NUP155, RASSF2, H2AC15, MMP12, TRAF5, ZNF689,
PRKAR1A, TLCD3A, MIPEP, MFGE8, ABCC8, COX6C, SSBP2, DEAF1, MYB, OPTN, CEBPG, FAM107A, LY6D, CIPC, NCK1, ITGB4, TNS2, GPT2, DERA, CRIPAK, GARS1, RIOK3, GPR161, TES, FGFBP1,
BIN2, FOXM1, FBL, COX4I1, ZMIZ2, SCPEP1, CCDC93, CD69, CFAP184, MAGOHB, DDX21, CDKN2A, PLAT, DBN1, CD19, ZWINT, RASGRP2, POLA2, S100A6, NUP205, IRF5, SARAF, AMY1A, CCNB1, EGFL6,
LIN7A, SFRP1, GON7, PELI1, PSMD2, RFTN1, IL6ST, PVALB, AZGP1, HOMEZ, S100A9, DNAJA4, HACD2, LY6K, RARRES1, THBS4, SPCS3, SERPINB5, CDK2AP1, PDE4B, PIGG, ZNF219, SLC16A1, EDEM3, TRIM16,
FCGR2A, ORM1, PATZ1, TRIM29, CIMAP3, VAV3, MCCC2, NDUFA7, RBM38, FBXO5, SLC4A7, SAMSN1, KCTD6, KHDRBS3, PLEKHG4B, RGS2, CDCA7, IGKC, GNPTG, DCUN1D5, CXCL10, SLC2A1, ANKRD50, RRP1B, FAR2,
PRRG1, GDF15, LASP1, HDAC11, FADS1, ASTN2, SHROOM3, AP2B1, NAV1, EMC2, CYP1B1, REEP5, SPARCL1, PRPF18, TCEAL4, ABCA3, DENND3, RMND5B, DGAT2, ASS1, LY6E, TMEM158, EDN1, ACTL6A, SDC1,
BAG3, GALNT7, AIM2, DSC3, LZTFL1, ASNS, TMSB10, LGR6, CENPA, ZPR1, BMERB1, PTPRCAP, SLC7A2, CLN3, TTYH1, H1-1, INHBC, DNAJC12, CD74, IGLL1, LYPD6, C1S, GPR183, PLEKHB1, CPEB4,
ZBTB21, LAMP2, CHML, TRIM22, KCTD3, IRS1, GOLT1B, LRTOMT, CLMB, HINT2, SLA, LMO4, CCNI, VCAM1, RND3, FCRL5, FGF18, ZNF711, UNC13B, ZNF319, MAGED2, CCND1, SLC25A37, DNALI1, CALHM2,
AIG1, ETV5, FAM89A, PLEKHG2, PBX1, HSFX1, BEND3, RACGAP1, FIGN, FBXL2, MAPK9, STAP1, PRRC2B, FERMT3, TRIP13, GFRA1, BCAS1, TCF20, SMOC2, PURA, CHAF1B, CYP39A1, VEZF1, TTC7A, PSMB2,
TANK, PEX13, ZNF516, VSIG4, CARHSP1, CSNK1A1, CALB2, CYYR1, PSAT1, BYSL, USP1, DNAJA2, NUP93, SREBF1, ACAT2, RELB, TSPAN1, RAB27B, FOLR1, REEP6, WARS1, FUOM, LEPR, YWHAH, FOXD1,
SLC9A9, PTX3, TRAK1, FAM219A, INPP5D, GNB4, DKK1, FLNA, CCR1, TGFB3, TPRXL, FAT1, NMI, ATP1B3, PPA1, DNMT3A, CCNO, UGT8, TLE4, SRD5A1, PHLDB3, INSR, MID1, ADAMTS7, FAM111B,
CRIP2, NOTCH1, KCNJ3, CMC2, LPIN1, MYO10, PWWP3B, FBN3, SPEG, ZHX3, CHD7, ERBB4, RUNX3, FLNB, FNBP1, IDO1, PIMREG, MAPRE2, DEPDC1B, SKAP1, NSUN4, GBP2, FNIP1, INAVA, GRAMD2A,
SSR1, CTSC, DSC2, TMEM123, PLAAT1, FSCN1, MTRF1L, MYBL2, CDC25B, LILRB2, DHCR7, PGBD5, UBE3A, ZFP62, NUDT16L1, TOB1, SLC40A1, BTG3, TPBG, LAMC2, KRT6A, GPRC5C, IFNGR1, SLC7A1, PHYHD1,
CCNDBP1, CDC25A, RAI2, DHRS12, ARHGAP21, PSMB9, MAPK6, ECI2, ERBB3, CYB5R1, WFDC2, IL1R2, SUN2, SORD, MAGI1, PITPNA, RHOBTB2, TCP1, SDSL, CTBP2, LRRC49, GRP, CCL5, CDCA8, PHOSPHO2,
TEX10, MBTPS1, MEMO1, TMEM101, H1-4, GRPR, SEMA3G, CHMP2A, ZCCHC3, TNFAIP3, EMC10, RAB11FIP3, PAK1IP1, SERPINA5, CLPX, ZNF91, GIMAP5, EVA1B, CKS1B, ANXA3, IDH2, CDC45, TCEA3, CD52, IGHM,
FLI1, SYNE4, KLHL35, PRSS23, BPI, UCHL1, EPRS1, PPP2R5A, CYRIB, DDX11, DDR1, SLC2A5, DSG2, KRT16, ACOT4, BLM, ABLIM3, KIAA0040, LILRB5, KYNU, ECI1, ECT2, ABCD3, NTN4, IRAK1,
ANXA1, NAMPT, ETV6, CD163L1, RAB4B, UBE2E3, AKAP19, FRMD6, RBKS, WNT5A, SPIB, HMGCL, PTTG2, TCIM, ANXA8L1, EVA1C, HSD17B12, BAIAP2L2, DUSP9, NEDD4L, TMEM181, AKR7A3, LRRC8C, HAPLN3, HAUS7,
SYBU, C1QB, PTCHD1, NOS3, NHERF1, SMIM29, PTGDS, NDUFAF6, KMT5B, SGSM2, CEP57, KIF9, BIRC3, STEAP3, ENSA, SH3KBP1, GLRB, FAM234B, LMNA, NADK2, PLA2G10, PTPRC, MATN3, EVI2B, CRAT,
EXT1, KIF20A, QSOX1, IL27RA, RHEB, KCNK5, PCSK6, KRT6B, RBM28, ATAD2, CHI3L1, CD300A, ARPC1B, SLC35E2B, ZNF532, HAAO, CRABP1, PCDHB10, CMYA5, TFF1, GRTP1, JPT1, FABP7, MYO6, DAPK1,
ARMCX2, SOX12, NMB, SLC1A1, PLAC8, SKA3, TAPT1, PPM1J, LRIG1, CACFD1, S100A10, SYK, CXCR4, CD68, MSH2, CASZ1, GOLPH3L, SAMD4A, PNP, NUF2, CST9L, C1QA, BTRC, TRAPPC6A, WDR6,
IGFBP4, AKR7A2, NPR3, PREX1, XRN1, FAM169A, BTG2, ZNF395, MCCC1, MTMR2, UFD1, NDUFA9, ART3, BMPR1B, SRGN, SCCPDH, UBASH3B, IMPACT, STC2, E2F2, DR1, SH3BP1, CCDC186, SLC9A5, PITPNM1,
LANCL1, AGFG1, STAT4, TOX3, CYB5A, KRT18, KDELR3, PRR15, CPA4, GAPDH, CITED1, BCAS4, KCNJ15, ARID5B, CYTH4, IL1B, RNF182, EPHX2, CNIH4, CMSS1, ERLIN2, HEXIM1, CSNK1G3, WDR90, DOK1,
CBFB, TXNDC16, FBLIM1, TBC1D9, ACOT7, HLA-A, TPGS2, EXOC2, DMD, TCF7, LRBA, GOLM1, RAB11A, SMYD2, LILRB4, TOPBP1, PSPH, NUP160, GPR162, GPHN, BHLHE40, NECTIN2, SYTL4, CEBPZ, MAP3K14,
LRATD2, PPT1, TMEM25, QDPR, ISG20, LY75, CISH, CYP27A1, SCNM1, MEIS3, CD163, CDC20, MSN, CLCN3, INTS13, PLEKHG1, TCL1B, ARNT2, NBPF14, B3GNT7, SORL1, ANO1, LAPTM5, DNAJB11, POU2AF1,
CERS6, PTBP2, UBD, PLAUR, GMPS, ANLN, CSRP2, KLK6, OAS2, USP22, GJA1, CXADR, NARF, FAN1, SLC31A1, PIGT, HACD1, LETMD1, IER3, REPS2, ROR1, C18ORF21, MID1IP1, PTTG1IP, TPRKB,
NCKAP1L, H1-5, ATP6V0A2, SEC13, VIM, CXCR3, SCUBE2, CLUHP3, OGFRL1, NEBL, FAM13B, PITRM1, FOXN2, CRELD1, SLC2A3, FRMD3, C5orf15, PARD6B, MAGOH, LILRB3, CPVL, NASP, SMCO4, ABCC4, SEMA4D,
SNN, ARAP2, RBM24, SNX3, AGTPBP1, TMSB15A, FCGR1A, PIGH, PNPT1, TAF4B, AP1M2, GDI1, SLC35C1, IGHG3, RHBDF2, ECM1, ILF2, LTV1, IRX3, TNRC18, RRP1, CHI3L2, PANK3, S100A2, PDCD4,
HEATR6, PGR, TRPM5, SURF1, TRAF3IP3, NCOA7, PTDSS1, ZNF627, SEC14L2, GYPC, TJP3, PDZK1, SRPK1, JKAMP, STK10, CDK17, HID1, LTB, TGFBI, TCF7L1, PRKD3, RARA, SYNCRIP, PALMD, EVL,
ICAM1, LDHA, NOB1, SOX9, MMP7, FBXO16, DELE1, ITPR1, RGL2, ZNF552, RTN1, IP6K2, SLC7A7, CCT6A, EEIG2, PDE8B, BCL2A1, ATP11C, HNRNPA1, AMY2B, SLC5A6, ZC3H15, EEIG1, UBE2C, RNF103,
PCMTD2, LRRC8D, TMC4, PFKP, FABP5, FAM120C, AGAP2, RAB32, GLA, RIOK1, KIF3A, ASAH1, UBXN10, PROM1, NDC80, LURAP1L, CBX4, LAMP5, PRC1, PDSS1, KATNA1, PDZK1IP1, MTHFD1L, BTBD9, S100A4,
MTHFD2, RRAS2, NTN3, PTK7, LDLRAD4, SCARA3, GBP1, CDKN2C, NCAPD2, RPS4X, H2BC21, TENT5A, EIF2B3, CELSR1, AR, FADS2, KLRD1, CCNC, ADAM19, DLG3, THSD4, RORC, EMP2, CLDN12, ETS1,
CD5, ARHGEF16, BUB1, WTAP, SNRPG, CDH19, TYMS, RAB6B, SSH3, PRKAR2B, BBC3, PHGDH, SCUBE3, GNG4, CLDN10, HMGB3, CD24P4, LRRC17, BOD1, LONRF2, SPINDOC, MMP24, CNGA1, LCP1, KLK5,
TNFRSF21, LTBR, MCM7, RAB29, KIF2C, GMFG, PKP1, CCL13, KIF14, ATL3, PRR11, MYOF, CENPM, LAD1, IMPA2, CD53, RRBP1, PRAME, CDC73, RDX, NUDT2, ODF2L, BACE2, EEF1A2, NPC1,
CTSL, PTGER4, TBC1D1, SLC45A1, PALM2AKAP2, EPB41L5, PLA2G2A, KLHDC2, NEIL1, GDI2, PRR15L, NEK9, KRT7, ZFTRAF1, ACAA2, FDCSP, PADI2, TUBB6, PFKL, PDIA6, DYSF, ABCA2, PTTG1, HTT, SLC39A6,
P2RY10, NMT2, NOP2, LSM7, DSTYK, SRXN1, MAP7D3, SELL, SCAMP1, KRT14, UCHL5, RUNDC1, LYPD6B, USB1, BCL11A, IPCEF1, TMEM131L, CPM, AVL9, PDCD1LG2, QSER1, CCDC82, DDIT3, DUSP2, H2AZ1,
FRS2, RINT1, PTS, BCL2, SOX11, EBF4, GSTZ1, TIMP2, SH2B1, PMVK, SLC27A1, GPSM2, MCM6, HK3, SNX1, BCAT1, FZD9, IL2RB, DCAF10, FUT8, TIA1, TMEM164, PISD, CASD1, SELE,
RASA1, KIAA1143, SMOC1, ITSN2, YBX1, TBX3, MACIR, HLA-F, TMEM204, GDF5, IL32, PLCG2, CCN1, RSRC1, ELMOD3, PHPT1, COLGALT1, PEX12, BNIPL, GPM6B, CAMLG, IQCJ-SCHIP1, ME1, SERPINA6, CD14,
PAPSS1, SEM1, SDHAF3, APBB1IP, MT1E, PHACTR2, RPLP1, PRDX4, TPRG1, RRP7A, CCR2, SAMHD1, MYEF2, PGM1, MSX2, AURKB, MMP1, TTLL4, TBPL1, FAH, CRLF1, RPS14, ATPAF2, VGLL1, DPH3,
NDC1, ISOC1, CCT4, MICALL1, SPOCK2, ARL4C, SPDEF, PPP1R26, YWHAQ, NCAPH, WDR74, RAB17, CERT1, CDK19, ACADSB, IFI44, PRKAA2, CELSR2, FIRRM, RNF138, LEMD1, RGMA, CBR1, GZMA, MTURN,
CCNB2, SOD3, RBM47, MRAS, IVNS1ABP, LDHB, CXCL1, NMU, RNASEH1, NAT14, SLC4A1, KIF1B, GSTM3, RSAD2, CPEB2, SHC4, TOGARAM1, PWP2, ADA, DOCK7, GMNN, AGO2, MX2, HTATIP2, FBXO38,
GATAD2A, ADORA2B, ARGLU1, PGK1, GGH, MYO5C, BIRC5, HCLS1, LAMP3, SLC26A11, RCAN1, MAP9, P2RY6, PFDN2, PNO1, ACY1, THUMPD1, FDX1, UQCRH, PTPRT, DET1, ZMIZ1, ITPK1, IKZF1, KIF21B,
GLUL, PTGER3, GAPDHS, ARHGEF19, SHISA2, EPHA4, CXCL9, CT83, MRPS30, STAT1, TYMP, B3GALNT2, RGL3, SOX10, TMC5, PRNP, WDR5, GLUD1, IRX5, CYBB, E2F1, LOXL4, TNF, STXBP4, SGK3,
PDCD5, NAT1, PCM1, H2BC5, PPP2R1B, KIF16B, COASY, ZDHHC17, GPR160, IMPDH2, LYZ, INPP4B, BLTP2, FXYD5, EFCAB11, IFI30, RNF150, PGM2, C3, POU2F2, CACNG1, WFS1, REXO2, CNN3, CANT1,
GPD1L, GALNT14, NMNAT3, DIAPH2, EML4, ZNF671, CASP4, CREBL2, LCLAT1, BNIP2, PLEK, PIERCE1, MYLIP, TOLLIP, CORO1C, COQ5, ZFHX3, DEPTOR, ABCG1, RFC4, TLE1, FOXG1, FCGR3B, SLC15A3, CAP2,
SHCBP1, SEL1L3, TICRR, TOR2A, RHCG, CCNG2, PIM2, PRKCI, HSPA1A, AQR, CYTH1, MTCL1, FBXO45, LIPE, S100A8, RASIP1, FAHD1, CWC15, UBE2E2, PSME4, ELAPOR1, EED, GBP5, IL13RA1, SEC61A1,
LPCAT4, AGTR1, DHRS7, MYRIP, ORAI1, CHCHD5, CD46, SNRPA1, BIN1, DEK, RRM2B, RGS10, PAN3, HSPA2, NRAS, IGFBP2, C1R, MRPS27, CX3CL1, LRIG3, YES1, SRPRB, TMCC2, HLA-DMB, ERGIC1,
FAM171A1, YBX3, CD3G, ATP5MC3, OXCT1, LRP12, MCM4, BLCAP, CAMK2N1, PSMG1, CLIC4, TMEM205, LTBP1, FDXR, TULP3, TMEM80, TMEM9B, FAM174B, CHST2, CST4, KIF11, TPI1, TYROBP, TAGAP, AQP9,
CDK1, BCL11B, CA12, TFF3, TFCP2L1, FNDC3B, ATF4, NT5C, PLEKHF2, SMC4, CEP170, CENPF, SLC30A1, SFXN5, CDS1, IFT25, UBE2S, TLX3, SLC39A14, GLI3, FUT3, CDCP1, SLC16A5, SERP2, RHBDL2,
TGFA, ANXA9, AGR2, TCEAL1, AQP11, ZNF267, RSAD1, UCHL3, TM4SF1, JADE2, CCDC74B, GFOD1, CCL18, CRELD2, KIF3B, SWSAP1, SREBF2, LEO1, RFLNA, TIGD2, EHBP1, ZFP57, GIMAP4, PLS3, CAPN6,
PDE6B, TK1, IL23A, UBE2V1, USP13, TMPO, MALL, BACH2, S100A1, SOX13, GCNT1, RASGEF1A, TASOR2, KIF5C, GATA6, PIR, TNFAIP2, LIPG, CTSV, TPCN1, IL15RA, ENY2, FMNL1, CXCR6, BIRC2,
CHAF1A, TRIP6, SLC39A11, FOXQ1, TNFRSF1B
